# peptide deformylase activity

Organism: Bos taurus
Source: Gene Ontology annotations
Aspect: molecular function
Evidence codes: IBA biological aspect of ancestor; IEA electronic annotation

Catalysis of the reaction: formyl-L-methionyl peptide + H2O = formate + methionyl peptide.

Genes annotated directly (1):
- PDF (peptide deformylase, mitochondrial): enables, IEA; IBA

Identifier: GO:0042586
Parent terms: is a hydrolase activity, acting on carbon-nitrogen (but not peptide) bonds, in linear amides
